Transcription factor: ZBTB44 (zinc finger and BTB domain containing 44)
Species: Homo sapiens
Database: TransmiR v3, ChIP-seq

Level 1: binding at a predicted promoter (23):
- hsa-mir-10522
- hsa-mir-12136
- hsa-mir-1302-10
- hsa-mir-151a
- hsa-mir-153-1
- hsa-mir-196a-2
- hsa-mir-3183
- hsa-mir-3675
- hsa-mir-422a
- hsa-mir-449a
- hsa-mir-449b
- hsa-mir-449c
- hsa-mir-4516
- hsa-mir-4793
- hsa-mir-4794
- hsa-mir-486-1
- hsa-mir-548e
- hsa-mir-5704
- hsa-mir-6132
- hsa-mir-6859-2
- hsa-mir-7-3
- hsa-mir-7161
- hsa-mir-9-3

Level 2: binding at a promoter supported by high-throughput data (6):
- hsa-mir-615
- hsa-mir-628
- hsa-mir-4485
- hsa-mir-2277
- hsa-mir-1253
- hsa-mir-6859-3
